Congenital Ureteropelvic Junction Obstruction
Homo sapiens, DisGeNET, all sources

UMLS: C0375530
Class: Congenital Abnormality

Score below 0.1, mostly text-mined (6):
- LCN2 (lipocalin 2)
- BMP4 (bone morphogenetic protein 4)
- GLI1 (GLI family zinc finger 1)
- ID2 (inhibitor of DNA binding 2)
- IL6 (interleukin 6)
- CCL2 (C-C motif chemokine ligand 2)
